Organism: Homo sapiens
Source: ChEA3 tissue library, pancreas
Content: genes co-expressed with the factor in samples of this tissue

Co-expressed genes (300):
NUP93, MYBL2, AHCY, RP11-101E3.5, PPP2R5D, RFWD3, PHF19, NAT10, TEAD4, SAE1, UBQLN4P1, MCM2, RASGEF1C, SDHA, TGIF2-RAB5IF, HDGF, GEMIN4, POC1A, XPO5, FANCG, NCAPD2, FANCE, ACOT7, ALDH4A1, PSPC1P2,
DAMA-236L13.20, ELAC2, ERCC2, NOB1, KIFC1, CENPO, HASPIN, CABLES2, TUBA1C, EFTUD2, BYSL, MCM7, WDR4, SF3B3, RPSAP14, CCNE1, CDT1, CAD, AC243587.1, HMGN2P5, PLK1, PFAS, TUBB, ADISSP, PSRC1,
ATP5MF-PTCD1, AURKB, CDC20, RANP1, PRMT5, NCAPH, PPP1CA, ERAL1, PKN3, RAD54L, FOXM1, SHC1, TK1, OTX1, EPOP, SLC25A15, CDC25A, ESPL1, GDF1, BCL2L12, UBQLN4, RACK1, SIX1, CATSPERZ, SDHAP3,
SNRPB, DLK2, OPRL1, CDC25B, SHMT1, ACTG1P15, ARMC6, KIF2C, PPM1G, TRAIP, HYAL3, UNG, NLE1, FAM53A, RP11-343C2.9, HNRNPLP2, TSSK5P, MTHFD1, ADAM11, UTP4, SKP2, LMNB2, CCNF, MTA2, CSPG5,
ADARB1, CPNE2, GART, TROAP, CBY2, ATIC, CNN2P1, NUP188, SLC5A6, EIF3FP3, MCTS2, TRIP13, RP11-312J18.5, RAET1K, TMEM221, FASTKD4, XRCC6P2, KIF22, SUV39H1, SSRP1, ENTR1, TUBA1B, GOT2, UBE2C, FAM86JP,
GTF2H4, TM4SF19-DYNLT2B, EIF5A, TYMS, KIF24, RP11-889L3.4, DUS2, INCENP, TEX19, HMGA1P1, MCIDAS, HROB, PTPA, WRAP53, ZW10, DLX4, RFC2, PHB2, LBX2, CCDC102A, RUVBL2, CDCA5, GOT2P2, GOT2P3, CARM1,
SMYD5, ORC1, FDX1P1, TOMM40, E2F8, PPP1R14BP3, DIAPH3, CIT, AURKA, ENTREP3, PA2G4, IPO4, VARS1, MMS19, ERFE, CTC-232H10.1, RPS16P9, RPSAP4, DTL, HMBS, CTA-313A17.3, CCT3, TPD52L2, TUBB6, PPT2,
SPAG5, LRRC46, KRT18P28, RNASEH2A, MCM5, CTB-162E12.1, DDX12P, GTSE1, ABCF2, POLDIP2, MCM10, MCM3, SPDYE12, FANCA, RAD51, NEMP2, ULBP3, SIGMAR1, AC024592.12, TM4SF19, PMPCA, WDR5, SPINDOC, RP11-651P23.4, RP4-641G12.4,
CDCA8, EIF4A1P5, POLA2, CDCA7, TCF19, IPO9, COL6A4P1, CH507-9B2.4, KIF20A, GSS, SRM, RP11-85G20.2, CAVIN1, ZC3H18, NAA10, NOP56P1, CDC45, SHCBP1, CENPM, DCAF4, ACTB, GRK6, TUBG1, DAXX, VSTM1,
C19orf33, CDCA4, ACTRT3, LRRC8E, EME1, ISL2, E2F4, MRPL4, DHFR, CKAP2, BTN2A3P, RPL8, POLD2, UHRF1, FTLP12, RP5-1100H13.3, RPL37P6, LHX2, COTL1, POP1, HSPA9P1, STIP1P3, RHEBL1, ODF2, SSR4P1,
COLGALT1, PPIAP3, RP11-757H14.2, SENP3, RP11-573D15.1, MCM4, QPCTL, PFN1P1, RPSAP7, WDR46, CHEK2, BAK1, PRMT1, HMGN2P3, RRP7A, H2AX, C1QL4, STIP1, RACGAP1, DDX56, RPL12P14, CDC25C, DPH2, SMARCD2, HSP90AB2P,
RRP1B, TRIP6, PACSIN3, GINS1, ACAD9, EIF6, CDCA7L, UCK2, DPF1, LDHAP3, NCAPG2, RP11-529K1.3, ASIC1, CENPA, LAS1L, PRELID1, MCCC2, OSTF1P1, SPTLC1P1, NCAPD3, CNN2P4, AUNIP, NOP2, FAM86C2P, TACC3

Transcription factor: TP53 (tumor protein p53)
